Organism: Candida albicans SC5314
Source: Candida Genome Database phenotype annotations

Genes whose perturbation gives this phenotype (7):
- DBF2 (serine/threonine-protein kinase): repressible, heterozygous diploid, classical genetics, defective mitotic spindle organization PMID:19460099
- KAR3 (Kar3p): null, homozygous diploid, classical genetics PMID:26024903
- USO5 (Uso5p): null, homozygous diploid, classical genetics PMID:26024903
- CSE4 (centromeric DNA-binding histone H3-like protein): overexpression, homozygous diploid, classical genetics, Approximately 60% of centromeres have two kinetochore–microtubule attachments when CSE4 is overexpre PMID:23885115
- NRI1: null, homozygous diploid, classical genetics PMID:41910180
- ESP1 (separase): repressible, heterozygous diploid, classical genetics, repressing media (+methionine and cysteine), short rod spindles PMID:31411946
- IPL1 (aurora kinase): repressible, heterozygous diploid, classical genetics, After 8 hr in non-permissive media (with glucose), enlarged, branched, terminal and complex multimeric cells PMID:31095812

Phenotype: spindle morphology: abnormal
The size, shape, or appearance of the mitotic or meiotic spindle.
